Organism: Homo sapiens
Source: Harmonizome dataset GO Biological Process Annotations 2025
Set type: biological process
Association: gene-biological process associations from curated gene annotations
Measurement: association by literature curation

Genes (40):
- ACTL6A (actin like 6A)
- ACTL6B (actin like 6B)
- ARID1A (AT-rich interaction domain 1A)
- ARID1B (AT-rich interaction domain 1B)
- ARID2 (AT-rich interaction domain 2)
- AXL (AXL receptor tyrosine kinase)
- BRD7 (bromodomain containing 7)
- BTK (Bruton tyrosine kinase)
- CD27 (CD27 molecule)
- GAS6 (growth arrest specific 6)
- GATA3 (GATA binding protein 3)
- IL36B (interleukin 36 beta)
- IL4 (interleukin 4)
- IL7 (interleukin 7)
- INPP5D (inositol polyphosphate-5-phosphatase D)
- MDK (midkine)
- MMP14 (matrix metallopeptidase 14)
- NCKAP1L (NCK associated protein 1 like)
- PBRM1 (polybromo 1)
- PHF10 (PHD finger protein 10)
- POTEF (POTE ankyrin domain family member F)
- PPP2R3C (protein phosphatase 2 regulatory subunit B''gamma)
- PRKDC (protein kinase, DNA-activated, catalytic subunit)
- RHOH (ras homolog family member H)
- SMARCA2 (SWI/SNF related BAF chromatin remodeling complex subunit ATPase 2)
- SMARCA4 (SWI/SNF related BAF chromatin remodeling complex subunit ATPase 4)
- SMARCB1 (SWI/SNF related BAF chromatin remodeling complex subunit B1)
- SMARCC1 (SWI/SNF related BAF chromatin remodeling complex subunit C1)
- SMARCC2 (SWI/SNF related BAF chromatin remodeling complex subunit C2)
- SMARCD1 (SWI/SNF related BAF chromatin remodeling complex subunit D1)
- SMARCD2 (SWI/SNF related BAF chromatin remodeling complex subunit D2)
- SMARCD3 (SWI/SNF related BAF chromatin remodeling complex subunit D3)
- SMARCE1 (SWI/SNF related BAF chromatin remodeling complex subunit E1)
- SPI1 (Spi-1 proto-oncogene)
- SYK (spleen associated tyrosine kinase)
- XBP1 (X-box binding protein 1)
- XRCC6 (X-ray repair cross complementing 6)
- ZAP70 (zeta chain of T cell receptor associated protein kinase 70)
- ZBTB1 (zinc finger and BTB domain containing 1)
- ZMIZ1 (zinc finger MIZ-type containing 1)

Set: positive regulation of lymphocyte differentiation
Any process that activates or increases the frequency, rate or extent of lymphocyte differentiation. (Gene Ontology, GO_0045621)
Link: http://amigo.geneontology.org/amigo/term/GO:0045621
